Organism: Homo sapiens
Source: GeneSigDB
Tissue: Stem Cell
Study organism: Human
Platform: affy_U133A
Source paper: PMID 19129520, TableS261

Genes (33):
- H2AC8 (H2A clustered histone 8)
- GPC5 (glypican 5)
- NPR3 (natriuretic peptide receptor 3)
- TEAD2 (TEA domain transcription factor 2)
- CRHBP (corticotropin releasing hormone binding protein)
- BIRC3 (baculoviral IAP repeat containing 3)
- CYBRD1 (cytochrome b reductase 1)
- HOXB3 (homeobox B3)
- BST2 (bone marrow stromal cell antigen 2)
- H2BC8 (H2B clustered histone 8)
- CLEC2B (C-type lectin domain family 2 member B)
- ATP8B4 (ATPase phospholipid transporting 8B4 (putative))
- RHOQ (ras homolog family member Q)
- CD52 (CD52 molecule)
- SPINK2 (serine peptidase inhibitor Kazal type 2)
- PCDH9 (protocadherin 9)
- H1-0 (H1.0 linker histone)
- NRIP1 (nuclear receptor interacting protein 1)
- MPL (MPL proto-oncogene, thrombopoietin receptor)
- HOXB6 (homeobox B6)
- TIPARP (TCDD inducible poly(ADP-ribose) polymerase)
- MMRN1 (multimerin 1)
- PGM5 (phosphoglucomutase 5)
- HLA-E (major histocompatibility complex, class I, E)
- ROBO4 (roundabout guidance receptor 4)
- MLLT3 (MLLT3 super elongation complex subunit)
- ZFAND3 (zinc finger AN1-type containing 3)
- GIMAP6 (GTPase, IMAP family member 6)
- H1-2 (H1.2 linker histone, cluster member)
- KLF2 (KLF transcription factor 2)
- GUCY1A1 (guanylate cyclase 1 soluble subunit alpha 1)
- GUCY1B1 (guanylate cyclase 1 soluble subunit beta 1)
- COX6B1 (cytochrome c oxidase subunit 6B1)

Signature: StemCell_Mullighan09_35genes
Supplementary Table 26. Genes driving positive enrichment of hematopoietic stem/progenitor gene set in P9906 high-risk ALL.
